# pyrimidine degradation pathway

Organism: Rattus norvegicus
Source: Rat Genome Database Pathway Ontology annotations
Evidence codes: IDA direct assay

Those enzymatic reactions involved in the degradation of pyrimidines.

Genes annotated directly (1):
- Dpys (dihydropyrimidinase): IDA PMID:8307005

Identifier: PW:0000864
Parent terms: is a pyrimidine metabolic pathway
